Organism: Homo sapiens
Source: ChEA3, ARCHS4 co-expression library
Content: the 300 genes whose expression follows the factor's most closely across public RNA-seq samples

Co-expressed genes (300):
XKR7, MAP6, BASP1, DPYSL3, NHLH2, TUBB2B, ELAVL3, NCAM1, CNTN2, GPC2, NKAIN1, NHLH1, TUBB3, SBK1, TMEFF1, KIF5C, TUBA1A, EBF1, CRMP1, INA, EBF2, AUTS2, STMN2, CELF3, MDGA1,
POU4F1, PLPPR3, DPYSL5, PBX1, SEPTIN3, FNDC5, NSG2, RBFOX2, GAP43, PHF21B, DPYSL4, NEFM, PEG10, SCRT2, NREP, LRRC55, PCBP4, MARCKSL1, ELAVL4, UNCX, RUFY3, TAGLN3, APC2, STMN4, GNG2,
ELAVL2, MYT1, TRIM67, IGFBPL1, MSANTD3-TMEFF1, RGMB, DRD2, MAB21L2, DRAXIN, IGLON5, RCOR2, FAM171A2, MAP1B, PBX3, BRSK2, INSM1, ST8SIA2, KIF21B, MAP2, PTPRS, CELSR3, ASIC1, P2RX3, CACNA2D1, SCRT1,
MAPT, PKIA, ZIC1, MAP4K4, TCAF1, DCLK2, CACNG7, ONECUT2, RHBDL3, GDI1, GRM2, DCLK1, CNTFR, SSBP3, KIF1B, SLC17A6, KLHL35, AGAP1, UCHL1, KIAA0408, KIF3C, GDAP1L1, DCC, NOVA1, DACH1,
LHX5, LHX1, GFRA1, THSD7A, EN2, FAM219A, ROBO3, VANGL2, MATCAP1, LINGO1, AFAP1, CDK5R1, ZNF618, KIDINS220, TTC3, EPHB2, CELF4, GPR153, MAGED4B, MEX3A, ADGRL3, CELF5, GRIN2D, VAV2, ANKRD13B,
GPR173, POU4F2, GTF2IP1, NMNAT2, B4GALNT4, CTIF, RPRM, ROBO1, GNG3, SIX2, NOVA2, STMN3, GPM6A, CEP170, NSG1, POU3F2, ZMIZ1, NYAP1, CHRNA4, SCN3A, PCDHGB6, DCHS1, GSK3B, NR2F1, GPRIN1,
FNBP1L, DBN1, NLGN2, ATP9A, ZNF423, TUBB2A, TSPAN11, CNIH2, PALM, CCNI, ATCAY, H3-3A, CCDC184, THSD7B, PRRC2B, ZNF608, TLCD3B, TMEM178B, RIMS3, YWHAG, GNB1, CAMSAP1, L1CAM, CRACD, ARK2C,
TMSB10, MLLT11, SLC35E2B, CTNND2, DOC2B, POU3F4, TMEM169, SEZ6L2, ROBO2, TRIB2, RUNX1T1, MAPK8, FOXP2, DYNC1I2, SEMA6C, DUSP8, CSNK1E, ATAT1, NFASC, STMN1, FBLL1, ZFHX4, MTCL3, ZC2HC1A, SMARCA4,
DNER, POU3F3, GRIK5, RGS8, PAFAH1B1, SERTAD4, ARHGAP33, CLASP2, DDAH2, ANK2, DNAJB5, APLP1, CACNG4, AFDN, KLHL1, TCEAL5, IGSF3, ARHGAP21, TMEM121B, RAB6B, SHC2, SOX12, SOBP, AKAP6, CSRNP3,
SMPD3, STOX2, SHISA6, FZD3, FRMD4A, CACNA1H, KALRN, LHX9, PGM2L1, NACAD, RTN4, CTNNA2, CARMIL3, MAPK8IP1, CADM4, ARVCF, SRRM3, DISP3, PIK3R3, PRPH, GPSM1, ELFN1, NDN, TMEM35A, REEP1,
KLC1, MVB12B, NES, NRN1, ABI2, DYNLL2, RAB3C, EPB41L1, PODXL2, DCX, GRIA1, SNN, KIAA1549, PTPRD, COL1A2, JPT1, PRRT2, SYT11, SAMD14, UBE2QL1, PCGF2, SDK1, NRXN2, BCL7A, EN1,
RND2, CDON, RGMA, PTN, C1QL4, LRCH2, LSAMP, CASTOR3P, KIF1A, SKOR1, DCTN1, CBX1, CHD4, TMEM200C, TMEM200B, MEX3B, AGPAT4, ZFHX2, ANO8, SV2A, LMX1B, LRRC4B, MYEF2, MAB21L1, PTMS

Transcription factor: EBF3 (EBF transcription factor 3)
